Pathway: Metapathway biotransformation
Species: Rattus norvegicus
Database: Wikipathways, Enrichment Map gene sets
Identifier: WP1286

Genes (103):
Akr1a1, Akr1b1, Akr1b10, Akr1c1, Akr1d1, Akr7a2, Akr7a3, Baat, Chst1, Chst10, Chst11, Chst12, Chst13, Chst14, Chst3, Chst4, Chst6, Chst9, Comt, Cyp11b1, Cyp11b2, Cyp17a1, Cyp1a1, Cyp1b1, Cyp21a1,
Cyp24a1, Cyp26a1, Cyp26b1, Cyp26c1, Cyp27b1, Cyp2e1, Cyp2f4, Cyp2r1, Cyp2s1, Cyp2u1, Cyp46a1, Cyp4f17, Cyp4f18, Cyp4f39, Cyp4x1, Cyp51, Cyp7a1, Cyp7b1, Cyp8b1, Ephx1, Ephx2, Fmo1, Fmo2, Fmo3, Fmo4,
Fmo5, Gal3st3, Gal3st4, Glyat, Gsr, Gss, Gstcd, Gstk1, Gstm1, Gstm4, Gstm5, Gstm7, Gsto1, Gstp1, Gstz1, Hnmt, Hs2st1, Hs3st2, Hs3st3a1, Hs3st3b1, Hs3st5, Hs3st6, Hs6st1, Hs6st3, Inmt,
Kcnab2, Kcnab3, Mgst1, Mgst3, Naa20, Naa30, Naa40, Naa50, Nat1, Nat10, Nat2, Nat8, Nat9, Ndst1, Ndst3, Ndst4, Sult1a1, Sult1b1, Sult1e1, Sult2a1, Sult2a6, Sult2b1, Sult4a1, Sult6b2, Tpmt,
Ugt2a3, Ugt2b1, Zfp628
